Organism: Mus musculus
Source: Gene Ontology annotations
Aspect: molecular function
Evidence codes: IBA biological aspect of ancestor; IDA direct assay; IEA electronic annotation; IMP mutant phenotype; ISO sequence orthology; ISS sequence or structural similarity; TAS traceable author statement

Genes annotated directly (32):
- Pthlh (parathyroid hormone-like peptide): enables, TAS PMID:11606467; IEA; ISS; IBA; 1 more
- Fbn1 (fibrillin 1): enables, IDA (has input Or4m1; positively regulates glucose homeostasis; part of adenylate cyclase-activating G protein-coupled receptor signaling pathway; regulates glucose metabolic process; occurs in hepatocyte) PMID:31230984; IBA; ISO
- Bglap (bone gamma carboxyglutamate protein): enables, IDA PMID:17693256; IMP PMID:20655470; IMP PMID:20655471; IDA (has input Gprc6a) PMID:21333348; 2 more
- Metrnl (meteorin, glial cell differentiation regulator-like): enables, IDA PMID:24906147; IBA
- Ccn3 (cellular communication network factor 3): enables, IDA (part of ossification) PMID:38987585
- C1qtnf12 (C1q and tumor necrosis factor related 12): enables, IDA PMID:21849507; IDA PMID:22275362; IBA
- Prl2c3 (prolactin family 2, subfamily c, member 3): enables, IDA (occurs in hematopoietic stem cell) PMID:12935903; IEA; IBA
- Prl (prolactin): enables, TAS PMID:12147240; IEA; IBA
- Pth: enables, IDA PMID:11606467; IDA PMID:15601870; IEA; IBA; 1 more
- Pomc (pro-opiomelanocortin-alpha): enables, IDA PMID:15467755; IEA; IBA; ISO
- Bglap2 (bone gamma-carboxyglutamate protein 2): enables, IDA PMID:17693256; IMP PMID:20655470; IMP PMID:20655471; IDA (has input Gprc6a) PMID:21333348; 2 more
- Reg2 (regenerating islet-derived 2): enables, IBA
- Iapp (islet amyloid polypeptide): enables, IEA; ISS; ISO
- Metrn (meteorin, glial cell differentiation regulator): enables, IBA
- Vip (vasoactive intestinal polypeptide): enables, IDA PMID:9603988; IEA; ISO
- Stc1 (stanniocalcin 1): enables, TAS PMID:11691643; IEA
- Prl2c2 (prolactin family 2, subfamily c, member 2): enables, IDA (occurs in blood vessel endothelial cell) PMID:7527157; IEA; IBA
- Reg3g (regenerating islet-derived 3 gamma): enables, IDA (part of response to wounding; part of positive regulation of keratinocyte proliferation; occurs in keratinocyte; occurs in extracellular region; has input Extl3) PMID:22727489; IDA (part of response to wounding; part of negative regulation of keratinocyte differentiation; occurs in keratinocyte; occurs in extracellular region; has input Extl3) PMID:22727489; IDA (part of negative regulation of inflammatory response to wounding; occurs in keratinocyte; occurs in extracellular region; has input Extl3) PMID:27830702; IDA (part of negative regulation of inflammatory response; occurs in epithelial cell of lung; occurs in extracellular region; has input Extl3; directly positively regulates protein-hormone receptor activity) PMID:28811323; 4 more
- Apela (apelin receptor early endogenous ligand): enables, ISS; ISO
- Gdf15 (growth differentiation factor 15): enables, IDA PMID:32723474; IMP PMID:33207247; IDA PMID:35202387; IEA; 1 more
- Prl7d1 (prolactin family 7, subfamily d, member 1): enables, IDA (occurs in blood vessel endothelial cell) PMID:7527157; IEA; IBA
- Erfe (erythroferrone): enables, IDA PMID:24880340; IBA
- Angptl8 (angiopoietin-like 8): enables, IBA; IEA
- Apln (apelin): enables, IEA; ISS; ISO
- Enho (energy homeostasis associated): enables, IMP PMID:22318315; IEA; ISO
- Lep (leptin): enables, IDA PMID:36977414; IEA; IBA; ISO
- Sct (secretin): enables, IEA; ISS; ISO
- C1qtnf9 (C1q and tumor necrosis factor related protein 9): enables, IDA PMID:23842676; IBA
- Crhr2: enables, IDA PMID:15514029
- Ghrl (ghrelin): enables, TAS PMID:10930375; IEA; ISS; ISO
- Reg1 (regenerating islet-derived 1): enables, IBA
- Adipoq (adiponectin, C1Q and collagen domain containing): enables, TAS PMID:11479627; IDA PMID:11479628; IDA (has input Adipor1) PMID:12802337; IBA; 2 more

Genes annotated directly: enables, IEA (32):
- Insl6 (insulin-like 6)
- Galp (galanin-like peptide)
- Sst (somatostatin)
- Ucn (urocortin)
- Insl5 (insulin-like 5)
- Npy (neuropeptide Y)
- Insl3 (insulin-like 3)
- Prl8a2 (prolactin family 8, subfamily a, member 2)
- Ucn3 (urocortin 3)
- Adcyap1 (adenylate cyclase activating polypeptide 1)
- Prl8a1 (prolactin family 8, subfamily a, member 1)
- Thpo (thrombopoietin)
- Ppy (pancreatic polypeptide)
- Inhba (inhibin beta-A)
- Gal (galanin and GMAP prepropeptide)
- Inhbe (inhibin beta-E)
- Gpha2
- Ghrh
- Gip (gastric inhibitory polypeptide)
- Inhbc (inhibin beta-C)
- Prl3d3 (prolactin family 3, subfamily d, member 3)
- Pyy (peptide YY)
- Prl3a1 (prolactin family 3, subfamily a, member 1)
- Stc2 (stanniocalcin 2)
- Prlh
- Rln3 (relaxin 3)
- Gnrh1
- Igf2 (insulin-like growth factor 2)
- Cort (cortistatin)
- Rln1 (relaxin 1)
- Ucn2 (urocortin 2)
- Crh

Genes annotated directly: enables, IEA; IBA; ISO (12):
Gast Adm Epo Igf1 Gcg Lhb Gh Ins2 Nppc Nppb Nppa Ins1

Genes annotated directly: enables, IEA; IBA (25):
- Fshb
- Gphb5
- Prl2a1 (prolactin family 2, subfamily a, member 1)
- Prl2b1 (prolactin family 2, subfamily b, member 1)
- Prl2c1 (Prolactin family 2, subfamily c, member 1)
- Prl2c5 (prolactin family 2, subfamily c, member 5)
- Prl3b1 (prolactin family 3, subfamily b, member 1)
- Prl3c1 (prolactin family 3, subfamily c, member 1)
- Prl3d1 (prolactin family 3, subfamily d, member 1)
- Prl3d2 (prolactin family 3, subfamily d, member 2)
- Prl4a1 (prolactin family 4, subfamily a, member 1)
- Prl5a1 (prolactin family 5, subfamily a, member 1)
- Prl6a1 (prolactin family 6, subfamily a, member 1)
- Prl7a1 (prolactin family 7, subfamily a, member 1)
- Prl7a2 (prolactin family 7, subfamily a, member 2)
- Prl7b1 (prolactin family 7, subfamily b, member 1)
- Prl7c1 (prolactin family 7, subfamily c, member 1)
- Prl8a6 (prolactin family 8, subfamily a, member 6)
- Prl8a8 (prolactin family 8, subfamily a, member 81)
- Prl8a9 (prolactin family8, subfamily a, member 9)
- Retn (resistin)
- Retnla (resistin like alpha)
- Retnlb (resistin like beta)
- Retnlg (resistin like gamma)
- Tshb

Genes annotated directly: enables, IBA; ISO (5):
Fbn2, Hamp, Hamp2, Reg3a, Reg3b

Genes annotated directly: enables, ISO (5):
- Kng2 (kininogen 2)
- Kng1 (kininogen 1)
- Avp (arginine vasopressin)
- Agt (angiotensinogen)
- Reg3d (regenerating islet-derived 3 delta)

Genes annotated directly: enables, IEA; ISO (7):
- Chlsn (cholesin)
- Cga (glycoprotein hormones, alpha subunit)
- Calcb (calcitonin-related polypeptide, beta)
- Calca (calcitonin/calcitonin-related polypeptide, alpha)
- Ostn (osteocrin)
- Bmp10 (bone morphogenetic protein 10)
- Cck (cholecystokinin)

Genes annotated directly: enables, IBA; IEA; ISO (4):
- Edn3 (endothelin 3)
- Edn2 (endothelin 2)
- Edn1 (endothelin 1)
- Adm2 (adrenomedullin 2)

Further genes annotated to more specific terms (17):
a, Agrp, Cartpt, Ecrg4, Grp, Hcrt, Nmb, Npff, Nts, Oxt, Pdyn, Pmch, Qrfp, Spx, Tac1, Trh, Vgf

GO term: hormone activity
The action characteristic of a hormone, any substance formed in very small amounts in one specialized organ or group of cells and carried (sometimes in the bloodstream) to another organ or group of cells in the same organism, upon which it has a specific regulatory action. The term was originally applied to agents with a stimulatory physiological action in vertebrate animals (as opposed to a chalone, which has a depressant action). Usage is now extended to regulatory compounds in lower animals and plants, and to synthetic substances having comparable effects; all bind receptors and trigger some biological process.
Identifier: GO:0005179
Parent terms: is a receptor ligand activity
Child terms with annotated genes: gonadotropin hormone-releasing hormone activity (1); neuropeptide hormone activity (30); thyrotropin-releasing hormone activity (1); pituitary adenylate cyclase activating polypeptide activity (1); growth hormone-releasing hormone activity (2); follicle-stimulating hormone activity (2); corticotropin-releasing hormone activity (2); melanin-concentrating hormone activity (1); digestive hormone activity (1); growth hormone activity (1)
